Therapeutic Target Database, literature-reported target

Drugs by highest clinical status
Investigative: octanol (inhibitor)

Function: One gap junction consists of a cluster of closely packed pairs of transmembrane channels, the connexons, through which materials of low MW diffuse from one cell to a neighboring cell.
Class: Gap junction-forming connexin
Synonyms: Gap junction chi-1 protein; Gap junction alpha-11 protein; GJC1; GJA11; Connexin-31.9
Gene: GJD3
Target: Gap junction delta-3 protein (Cx31.9)
